# CEROID LIPOFUSCINOSIS, NEURONAL, 5

Organism: Homo sapiens
Source: DisGeNET, all sources
Class: Disease or Syndrome

Score 0.3 or more (1):
CLN5

Score 0.1 to 0.3 (1):
FBXL3

Score below 0.1, mostly text-mined (4):
- NUCLEOLIN (nucleolin multifunctional protein)
- SNCA (synuclein alpha)
- CLN6 (CLN6 transmembrane ER protein)
- CLN9 (ceroid-lipofuscinosis, neuronal 9)

UMLS: C1850442
